Organism: Homo sapiens
Source: miEAA, GO Annotations indirect mature

microRNAs (6):
- hsa-miR-145-3p
- hsa-miR-22-3p
- hsa-miR-581
- hsa-miR-204-5p
- hsa-miR-200c-3p
- hsa-miR-335-5p

microRNA set: brain-derived neurotrophic factor receptor activity (GO:0060175)
